# floor plate formation (GO:0021508)

Organism: Danio rerio
Source: FishEnrichr library GO Biological Process GeneRIF
Set type: genes linked to the term through PubMed papers that mention both

Genes (9):
- gata2b (GATA binding protein 2b)
- vangl2 (VANGL planar cell polarity protein 2)
- kif11 (kinesin family member 11)
- tbxta (T-box transcription factor Ta)
- ihhb (Indian hedgehog signaling molecule b)
- sulf1 (sulfatase 1)
- shha (sonic hedgehog signaling molecule a)
- tbx16 (T-box transcription factor 16)
- draxina (dorsal inhibitory axon guidance protein a)
